microRNA set: rRNA catabolic process (GO:0016075)
Species: Homo sapiens
Database: miEAA, GO Annotations indirect mature

microRNAs (209):
hsa-let-7b-5p, hsa-miR-106a-5p, hsa-miR-106b-5p, hsa-miR-10a-5p, hsa-miR-1207-3p, hsa-miR-1208, hsa-miR-1236-3p, hsa-miR-1238-3p, hsa-miR-124-3p, hsa-miR-1245a, hsa-miR-1249-5p, hsa-miR-1253, hsa-miR-1276, hsa-miR-1277-5p, hsa-miR-129-5p, hsa-miR-1295b-3p, hsa-miR-1297, hsa-miR-1304-3p, hsa-miR-1307-3p, hsa-miR-1321, hsa-miR-1343-3p, hsa-miR-149-3p, hsa-miR-150-5p, hsa-miR-153-5p, hsa-miR-16-5p,
hsa-miR-17-5p, hsa-miR-186-3p, hsa-miR-18a-3p, hsa-miR-190a-3p, hsa-miR-192-5p, hsa-miR-193b-5p, hsa-miR-20a-5p, hsa-miR-20b-5p, hsa-miR-215-5p, hsa-miR-216b-3p, hsa-miR-26a-5p, hsa-miR-26b-3p, hsa-miR-26b-5p, hsa-miR-302a-3p, hsa-miR-302b-3p, hsa-miR-302c-3p, hsa-miR-302d-3p, hsa-miR-302e, hsa-miR-30c-5p, hsa-miR-31-5p, hsa-miR-3123, hsa-miR-3124-3p, hsa-miR-3125, hsa-miR-3146, hsa-miR-3150b-3p,
hsa-miR-3154, hsa-miR-3163, hsa-miR-3170, hsa-miR-3179, hsa-miR-3184-3p, hsa-miR-32-5p, hsa-miR-328-5p, hsa-miR-335-5p, hsa-miR-33a-5p, hsa-miR-340-3p, hsa-miR-34a-5p, hsa-miR-3675-3p, hsa-miR-3689d, hsa-miR-372-3p, hsa-miR-373-3p, hsa-miR-374c-3p, hsa-miR-3916, hsa-miR-3929, hsa-miR-410-3p, hsa-miR-4266, hsa-miR-4284, hsa-miR-4438, hsa-miR-4446-5p, hsa-miR-4447, hsa-miR-4465,
hsa-miR-4466, hsa-miR-4472, hsa-miR-4477a, hsa-miR-4478, hsa-miR-450a-5p, hsa-miR-4510, hsa-miR-4534, hsa-miR-4638-5p, hsa-miR-4645-3p, hsa-miR-4649-3p, hsa-miR-4651, hsa-miR-4684-5p, hsa-miR-4689, hsa-miR-4698, hsa-miR-4707-3p, hsa-miR-4717-3p, hsa-miR-4723-5p, hsa-miR-4728-5p, hsa-miR-4731-5p, hsa-miR-4738-3p, hsa-miR-4739, hsa-miR-4747-3p, hsa-miR-4756-5p, hsa-miR-4765, hsa-miR-4768-3p,
hsa-miR-4772-3p, hsa-miR-4779, hsa-miR-4784, hsa-miR-485-5p, hsa-miR-497-3p, hsa-miR-5001-3p, hsa-miR-5011-5p, hsa-miR-5089-5p, hsa-miR-512-3p, hsa-miR-5193, hsa-miR-5197-3p, hsa-miR-519d-3p, hsa-miR-520a-3p, hsa-miR-520b-3p, hsa-miR-520c-3p, hsa-miR-520d-3p, hsa-miR-520e-3p, hsa-miR-520g-3p, hsa-miR-520h, hsa-miR-526b-3p, hsa-miR-545-5p, hsa-miR-548as-3p, hsa-miR-548c-3p, hsa-miR-5589-5p, hsa-miR-5690,
hsa-miR-5692a, hsa-miR-5698, hsa-miR-599, hsa-miR-603, hsa-miR-6072, hsa-miR-608, hsa-miR-6127, hsa-miR-6129, hsa-miR-6130, hsa-miR-6133, hsa-miR-615-3p, hsa-miR-616-3p, hsa-miR-619-5p, hsa-miR-640, hsa-miR-6506-5p, hsa-miR-6507-5p, hsa-miR-6513-3p, hsa-miR-6514-5p, hsa-miR-652-5p, hsa-miR-665, hsa-miR-670-3p, hsa-miR-671-3p, hsa-miR-6741-3p, hsa-miR-6742-3p, hsa-miR-6747-3p,
hsa-miR-6749-3p, hsa-miR-675-5p, hsa-miR-6756-5p, hsa-miR-6766-5p, hsa-miR-6770-5p, hsa-miR-6771-3p, hsa-miR-6778-3p, hsa-miR-6782-5p, hsa-miR-6783-3p, hsa-miR-6785-3p, hsa-miR-6785-5p, hsa-miR-6791-3p, hsa-miR-6795-5p, hsa-miR-6797-5p, hsa-miR-6803-5p, hsa-miR-6804-5p, hsa-miR-6807-5p, hsa-miR-6823-5p, hsa-miR-6825-5p, hsa-miR-6827-3p, hsa-miR-6829-3p, hsa-miR-6836-3p, hsa-miR-6851-5p, hsa-miR-6852-5p, hsa-miR-6855-5p,
hsa-miR-6858-5p, hsa-miR-6859-5p, hsa-miR-6870-5p, hsa-miR-6881-3p, hsa-miR-6883-5p, hsa-miR-6884-5p, hsa-miR-6885-5p, hsa-miR-6887-3p, hsa-miR-6887-5p, hsa-miR-6890-3p, hsa-miR-6891-3p, hsa-miR-7-5p, hsa-miR-7106-5p, hsa-miR-7109-5p, hsa-miR-7111-5p, hsa-miR-7151-3p, hsa-miR-7155-5p, hsa-miR-7159-3p, hsa-miR-7160-5p, hsa-miR-765, hsa-miR-7854-3p, hsa-miR-802, hsa-miR-8062, hsa-miR-8079, hsa-miR-8082,
hsa-miR-8485, hsa-miR-877-3p, hsa-miR-889-3p, hsa-miR-92a-2-5p, hsa-miR-92a-3p, hsa-miR-92b-3p, hsa-miR-93-5p, hsa-miR-939-3p, hsa-miR-942-3p
